myo-inositol biosynthesis
Mus musculus, MouseCyc, ConsensusPathDB

Genes (4):
Isyna1 Impa1 Impa2 Bpnt2
